Gene set: LS180
Species: Homo sapiens
Database: Harmonizome dataset CCLE Cell Line Gene CNV Profiles
Description: Human, Caucasian, colon, adenocarcinoma, colorectal, cell line. Morphology: epithelial; Species: human, Caucasian female 58 year old; Tissue: colon; Tumor: adenocarcinoma, colorectal. (BRENDA Tissue and Enzyme Source Ontology, BTO_0001609)
Set type: cell line
Association: gene-cell line associations by copy number variation of gene across cell lines
Measurement: copy number variation by microarray

High copy number (13):
TSPAN5, MIR548G, NR3C2, DRICH1, LOC646736, HEATR5A, EYS, FAM86B3P, OR4F4, AFDN-DT, LINC01558, CTSLP2, AFDN

Low copy number (75):
TPI1P3, USP44, FRK, ARSF, FDPSP2, GPLD1, EEF1DP3, AQP9, ELF2, OSBPL3, DTX2, EPHB3, NDNF, CDH8, MIR3198-1, MICAL3, CFAP74, BID, GMDS, CBFA2T3, BRD9, BCL2L13, TTTY5, RBMY2FP, CLEC3A,
GARIN2, LOC389906, PRKCH, CRISPLD2, PALS1, PPA1, CCDC85C, CCNK, MOB2, LOC649352, TCF12, TTTY20, TSPY8, TSPY1, FAM197Y2, FAM197Y5, VPS13B, LRRN3, SVIL, ARL17A, NSFP1, TSPY3, TSPY4, ACTN2, PRKY,
AMELY, TBL1Y, TGIF2LY, TTTY16, GALNT18, HLA-DQB1, NLGN4Y, NLGN4Y-AS1, TMSB4Y, USP9Y, GYG2P1, AGBL4, TTTY12, PLXNA4, PARD3, HOMER2, FGF13, CMIP, MGAT5, TSPY2, TTTY15, SLC44A5, UBE2Q2P16, PCDH11Y, GPHN
